# congenital anomalies of the kidney and urinary tract

Organism: Caenorhabditis elegans
Source: Alliance of Genome Resources disease annotations
Evidence codes: IEA electronic annotation

A urinary system disease characterized by structural malformations in the kidney and/or urinary tract containing vesicoureteral reflux.

Associated genes (3):
- hsp-1 (Heat shock protein hsp-1): implicated via orthology, IEA based on HSPA1B (Hsa)
- dbl-1 (Protein dbl-1): implicated via orthology, IEA based on BMP4 (Hsa)
- unc-38 (Acetylcholine receptor subunit alpha-type unc-38): implicated via orthology, IEA based on CHRNA3 (Hsa)

Further genes annotated to more specific terms (4):
K03B8.6 egl-38 cri-2 pax-2

Identifier: DOID:0080205
Synonyms: CAKUT; congenital anomalies of kidney and urinary tract; CONGENITAL ANOMALY OF KIDNEY AND URINARY TRACT; MCDK; multicystic kidney dysplasia; non-syndromic renal or urinary tract malformation
Parent terms: is a kidney disease; is a vesicoureteral reflux
Child terms with annotated genes: congenital anomalies of the kidney and urinary tract 2 (3); renal coloboma syndrome (2); ureteropelvic junction obstruction (3)
